microRNA set: Dek
Species: Mus musculus
Database: miEAA, miRTarBase mature

microRNAs (2):
mmu-miR-743a-3p, mmu-miR-743b-3p
